Organism: Homo sapiens
Source: miEAA, NPInter mature

microRNAs (5):
hsa-miR-106a-3p, hsa-miR-136-3p, hsa-miR-339-5p, hsa-miR-375-3p, hsa-miR-874-3p

microRNA set: RP11-23I7.1
